Organism: Mus musculus
Source: MSigDB 2026.2.Mm, GO biological process

Members (73):
- Arb2a (ARB2 cotranscriptional regulator A)
- Arglu1 (arginine and glutamate rich 1)
- Banp (BTG3 associated nuclear protein)
- Celf1 (CUGBP, Elav-like family member 1)
- Celf2 (CUGBP, Elav-like family member 2)
- Celf3 (CUGBP, Elav-like family member 3)
- Celf4 (CUGBP, Elav-like family member 4)
- Celf5 (CUGBP, Elav-like family member 5)
- Celf6 (CUGBP, Elav-like family member 6)
- Ddx17 (DEAD box helicase 17)
- Ddx43 (DEAD box helicase 43)
- Ddx5 (DEAD box helicase 5)
- Dyrk1a (dual-specificity tyrosine phosphorylation regulated kinase 1a)
- Eif4a3 (eukaryotic translation initiation factor 4A3)
- Fmr1 (fragile X messenger ribonucleoprotein 1)
- Gm7324 (predicted gene 7324)
- Hnrnpa1 (heterogeneous nuclear ribonucleoprotein A1)
- Hnrnpl (heterogeneous nuclear ribonucleoprotein L)
- Hnrnpu (heterogeneous nuclear ribonucleoprotein U)
- Khdrbs1 (KH domain containing, RNA binding, signal transduction associated 1)
- Khdrbs2 (KH domain containing, RNA binding, signal transduction associated 2)
- Khdrbs3 (KH domain containing, RNA binding, signal transduction associated 3)
- Magoh (mago homolog, exon junction complex core component)
- Mbnl1 (muscleblind like splicing regulator 1)
- Mbnl2 (muscleblind like splicing factor 2)
- Myod1 (myogenic differentiation 1)
- Nova1 (NOVA alternative splicing regulator 1)
- Nova2 (NOVA alternative splicing regulator 2)
- Nsrp1 (nuclear speckle regulatory protein 1)
- Ptbp1 (polypyrimidine tract binding protein 1)
- Puf60 (poly-U binding splicing factor 60)
- Rbfox1 (RNA binding protein, fox-1 homolog (C. elegans) 1)
- Rbfox2 (RNA binding protein, fox-1 homolog (C. elegans) 2)
- Rbfox3 (RNA binding protein, fox-1 homolog (C. elegans) 3)
- Rbm11 (RNA binding motif protein 11)
- Rbm14 (RNA binding motif protein 14)
- Rbm15 (RNA binding motif protein 15)
- Rbm15b (RNA binding motif protein 15B)
- Rbm20 (RNA binding motif protein 20)
- Rbm24 (RNA binding motif protein 24)
- Rbm25 (RNA binding motif protein 25)
- Rbm4 (RNA binding motif protein 4)
- Rbm47 (RNA binding motif protein 47)
- Rbm4b (RNA binding motif protein 4B)
- Rbm5 (RNA binding motif protein 5)
- Rbm7 (RNA binding motif protein 7)
- Rbm8a (RNA binding motif protein 8a)
- Rbmx (RNA binding motif protein, X chromosome)
- Rbmxl1 (RNA binding motif protein, X-linked like-1)
- Rbpms (RNA binding protein gene with multiple splicing)
- Rbpms2 (RNA binding protein with multiple splicing 2)
- Rest (RE1-silencing transcription factor)
- Rnps1 (RNA binding protein with serine rich domain 1)
- Sap18 (Sin3A-associated polypeptide 18)
- Smu1 (smu-1 suppressor of mec-8 and unc-52 homolog (C. elegans))
- Srrm4 (serine/arginine repetitive matrix 4)
- Srsf1 (serine and arginine-rich splicing factor 1)
- Srsf10 (serine and arginine-rich splicing factor 10)
- Srsf12 (serine and arginine-rich splicing factor 12)
- Srsf2 (serine and arginine-rich splicing factor 2)
- Srsf3 (serine and arginine-rich splicing factor 3)
- Srsf5 (serine and arginine-rich splicing factor 5)
- Srsf6 (serine and arginine-rich splicing factor 6)
- Srsf7 (serine and arginine-rich splicing factor 7)
- Srsf9 (serine and arginine-rich splicing factor 9)
- Thrap3 (thyroid hormone receptor associated protein 3)
- Thumpd2 (THUMP domain containing 2)
- Tia1 (cytotoxic granule-associated RNA binding protein 1)
- Tial1 (Tia1 cytotoxic granule-associated RNA binding protein-like 1)
- Tra2b (transformer 2 beta)
- Wtap (WT1 associating protein)
- Ythdc1 (YTH domain containing 1)
- Zbtb7a (zinc finger and BTB domain containing 7a)

Gene set: GOBP_REGULATION_OF_ALTERNATIVE_MRNA_SPLICING_VIA_SPLICEOSOME
regulation of alternative mRNA splicing, via spliceosome
Exact source: GO:0000381
